Pathway: Lysine Degradation
Species: Rattus norvegicus
Database: PathWhiz, Enrichment Map gene sets
Identifier: PW000029
Note: members projected from human orthologs

Genes (13):
- Aadat (aminoadipate aminotransferase)
- Dhtkd1 (dehydrogenase E1 and transketolase domain containing 1)
- Pipox (pipecolic acid and sarcosine oxidase)
- Acat1 (acetyl-CoA acetyltransferase 1)
- Slc7a2 (solute carrier family 7 member 2)
- Slc25a2 (solute carrier family 25 member 2)
- Gcdh (glutaryl-CoA dehydrogenase)
- Hadh (hydroxyacyl-CoA dehydrogenase)
- Aldh7a1 (aldehyde dehydrogenase 7 family, member A1)
- Dlst (dihydrolipoamide S-succinyltransferase)
- Echs1 (enoyl-CoA hydratase, short chain 1)
- Dld (dihydrolipoamide dehydrogenase)
- Aass (aminoadipate-semialdehyde synthase)
